Transcription factor: THAP6 (THAP domain containing 6)
Species: Homo sapiens
Database: ChEA3, GTEx co-expression library
Content: the 300 genes whose expression follows the factor's most closely across GTEx samples

Co-expressed genes (300):
KLHL27, ZNF507, ESCO1, RBM41, TRMT1L, POLK, RCOR3, LTN1, MTREX, MTNAP1, ANKAR, ZCWPW2, ZCCHC4, FAM227B, ABRAXAS1, ZNF197, TPP2, ZNF573, FAM114A2, ERCC4, CEP63, C8orf44, NEU3, ZNF383, NEDD1,
ERCC6L2, ZRANB3, LIPT1, NAA35, PYROXD1, ZBTB26, HCFC2, SNX13, CRNKL1, HELQ, GPN3, SCAF11, CUL4A, METTL14, DNAJC24, GTPBP8, GCFC2, MED7, GIN1, KRIT1, CDNF, TBP, ZC3H10, CASP8AP2, DNAJC21,
METTL22, RMP64, SENP8, KLHL11, ZNF397, SDAD1P1, THAP9, SYNJ2BP, ZNF891, SETDB1, WDCP, TTF1, RBM12B, NEK9, ZNF555, YTHDF3, ZNF790, UBE3A, CAPN7, UFL1, CDC5L, PRKAR2A, KLHL20, FPGT, BLTP3A,
RNF214, KLHL28, CEP350, ZBTB44, DET1, KANSL2, ZNF527, ZSCAN21, RPAP3, TSTD2, PIBF1, ZNF148, MTHFSD, ZC3HC1, TBCCD1, TXNRD3, POLG2, IFT74, EDRF1, YME1L1, C18orf21, STYX, FAM185A, FXR1, KATNA1,
MYNN, KIAA0586, MCPH1, TRIP11, MAPK3, USO1, MTX3, FHIP2A, NRDE2, TRMT13, THUMPD3, ASXL2, HIF1AN, ZNF264, COQ7, PRORSD1P, RBM27, ENTPD1-AS1, NFATC3, CUL5, USP19, ALKBH8, GLUD1P3, DYM, ZNF766,
THAP1, NR2C2, SHPRH, NUP88, GTF3C3, CSDE1, DNAAF10, MLH1, KIN, RIF1, REST, PRXL2B, DCAF10, BBS4, CARF, UPF2, AGAP5, COX6A1, TMF1, PCGF6, TRMT10A, TLK2, CMIP, MED13, HEXIM2,
FANCM, TRMT5, CEBPZ, CCDC66, NRDC, ZNF322, ZNF619, RAB30-DT, TFDP2, TTI1, KRR1, UFSP2, ZNF778, METTL25, TFB1M, ZNF280C, ARF3, VIRMA, RTTN, PRKAB2, CEP57L1, LIAS, FAN1, USP25, INTS8,
RAD50, MTR, TMEM202-AS1, MORC2, ALKBH1, CUL2, DHX36, DDX59, ZSCAN9, ZNF879, ZNF407, POPDC1-AS1, BRF2, SPRTN, NBR1, POT1, C2orf68, METTL15, TRIM39, THTPA, ABR, WDR70, NUP43, NDUFAF7, USP9X,
ADSL, TUT4, ZMYM5, FBXL4, FASTKD2, ZKSCAN2, ZNF599, OSBPL9, ORC2, MMADHC, NAA30, ETFBKMT, RIOK2, SLAIN2, RWDD2B, ZKSCAN8P1, MTO1, C19orf44, MGA, ZNF570, CPSF2, TMEM38B, OSGEPL1, THRAP3, POLR2B,
C10orf88, ERI2, ICE1, GNB1, PPIA, HMGN3-AS1, ZNF234, ZNF585A, TTC21B, ZSCAN29, FAF1, C5orf63, RXYLT1, JRKL, ZNF70, SIRT1, MKRN2, PSME4, RINT1, MLH3, TTC32, SMAD4, DHX29, FBXO38, SUPT20H,
SEMA6B, TRIM32, KANSL3, MALINC1, ARIH2, ZNF354C, GNPAT, ATP6V0C, CDK5RAP2, DCAF5, ORC3, CNOT4, ZNF79, MEMO1, PMS1, AIMP1, POLR2D, LENG8-AS1, GPATCH2L, CEP85L, TTC33, TEFM, ZNF345, GOLGA1, MTPAP,
TIGD7, TRAPPC11, ZNF565, SCAF8, NUDT13, MOCS3, ZNF7, PPP3CC, ZNF644, VWA8, ZCCHC9, MCM3AP, PARS2, ZNF32-AS2, LINC02175, LIPT2, PPWD1, KBTBD4, KCTD18, ST7L, ARHGEF4, ERMARD, PHOSPHO2, NOVA2, DCAF8
